microRNA set: Ursodeoxycholic acid (UDCA)
Species: Mus musculus
Database: miEAA, SM2miR mature

microRNAs (9):
- mmu-miR-762
- mmu-miR-708-5p
- mmu-miR-760-3p
- mmu-miR-674-3p
- mmu-miR-744-5p
- mmu-miR-691
- mmu-miR-761
- mmu-miR-764-3p
- mmu-miR-362-5p
